# ube2l3

Organism: Homo sapiens
Source: Harmonizome dataset GeneRIF Biological Term Annotations
Set type: biological term
Association: gene-biological term associations from literature-supported statements describing functions of genes
Measurement: association by literature curation

ubiquitin-conjugating enzyme E2L 3. The modification of proteins with ubiquitin is an important cellular mechanism for targeting abnormal or short-lived proteins for degradation. Ubiquitination involves at least three classes of enzymes: ubiquitin-activating enzymes (E1s), ubiquitin-conjugating enzymes (E2s) and ubiquitin-protein ligases (E3s). This gene encodes a member of the E2 ubiquitin-conjugating enzyme family. This enzyme is demonstrated to participate in the ubiquitination of p53, c-Fos, and the NF-kB precursor p105 in vitro. Several alternatively spliced transcript variants have been found for this gene. [provided by RefSeq, Sep 2009] (NCBI Entrez Gene Database, 7332)

Genes (7):
SLC6A3, BCL3, HLA-C, NEDD4L, UBE2D2, UBE2L3, UBE2D3
